cellular response to interleukin-4
Homo sapiens, Harmonizome dataset GO Biological Process Annotations 2023

Any process that results in a change in state or activity of a cell (in terms of movement, secretion, enzyme production, gene expression, etc.) as a result of an interleukin-4 stimulus. (Gene Ontology, GO_0071353)

Link: http://amigo.geneontology.org/amigo/term/GO_0071353
Set type: biological process
Association: gene-biological process associations from curated gene annotations
Measurement: association by literature curation

Genes (14):
- DCSTAMP (dendrocyte expressed seven transmembrane protein)
- GATA3 (GATA binding protein 3)
- IL4 (interleukin 4)
- IL4R (interleukin 4 receptor)
- JAK1 (Janus kinase 1)
- JAK3 (Janus kinase 3)
- LEF1 (lymphoid enhancer binding factor 1)
- RUFY4 (RUN and FYVE domain containing 4)
- SHPK (sedoheptulokinase)
- STAT5A (signal transducer and activator of transcription 5A)
- STAT6 (signal transducer and activator of transcription 6)
- TCF7 (transcription factor 7)
- XBP1 (X-box binding protein 1)
- XCL1 (X-C motif chemokine ligand 1)
